# GO0034375 high density lipoprotein particle remodeling

Organism: Mus musculus
Source: miEAA, miRWalk GO mature

microRNAs (5):
- mmu-let-7b-5p
- mmu-miR-124-3p
- mmu-miR-19b-3p
- mmu-miR-24-3p
- mmu-miR-33-5p
